Organism: Danio rerio
Source: Gene Ontology annotations
Aspect: biological process
Evidence codes: IEA electronic annotation

Genes annotated directly (3):
- sat2a.1 (spermidine/spermine N1-acetyltransferase family member 2a, tandem duplicate 1): involved in, IEA
- sat2b (spermidine/spermine N1-acetyltransferase family member 2b): involved in, IEA
- srm (spermidine synthase): involved in, IEA

Further genes annotated to more specific terms (5):
- azin1a (antizyme inhibitor 1a)
- azin1b (antizyme inhibitor 1b)
- paox
- paox1
- smox (spermine oxidase)

GO term: polyamine metabolic process
The chemical reactions and pathways involving polyamines, any organic compound containing two or more amino groups.
Identifier: GO:0006595
Synonyms: polyamine metabolism
Parent terms: is a biogenic amine metabolic process
Child terms with annotated genes: polyamine biosynthetic process (3); polyamine catabolic process (3); spermine metabolic process (2); spermidine metabolic process (2); putrescine metabolic process (2)
